# negative regulation of mitochondrial membrane permeability involved in apoptotic process (GO:1902109)

Organism: Rattus norvegicus
Source: miEAA, GO Annotations indirect mature

microRNAs (1):
rno-miR-145-5p
